# N-terminal peptidyl-aspartic acid acetylation

Organism: Mus musculus
Source: Gene Ontology annotations
Aspect: biological process
Evidence codes: ISO sequence orthology; ISS sequence or structural similarity

The acetylation of the N-terminal aspartic acid of proteins; catalyzed by aspartate N-acetyltransferase.

Genes annotated directly (2):
- Naa20 (N(alpha)-acetyltransferase 20, NatB catalytic subunit): involved in, ISS; ISO
- Naa80 (N(alpha)-acetyltransferase 80, NatH catalytic subunit): involved in, ISS; ISO

Identifier: GO:0017190
Parent terms: is a N-terminal protein amino acid acetylation
